Organism: Sus scrofa
Source: Gene Ontology annotations
Aspect: molecular function
Evidence codes: IBA biological aspect of ancestor; IEA electronic annotation

Genes annotated directly (3):
- CLPP: enables, IEA; IBA
- CLPX: contributes to, IEA
- LONP1: enables, IEA; IBA

Genes annotated directly: enables, IEA (4):
AFG3L2, LONP2, SPG7, A0A8W4FBF8

GO term: ATP-dependent peptidase activity
Catalysis of the hydrolysis of peptide bonds, driven by ATP hydrolysis.
Identifier: GO:0004176
Parent terms: is a peptidase activity; is a ATP-dependent activity
